Gene set: Enchondroma
Species: Homo sapiens
Database: Enrichr library Rare Diseases GeneRIF Gene Lists
Set type: genes associated with a disease
Resource: https://www.ncbi.nlm.nih.gov/gene/about-generif

Genes (35):
- ACTA2 (actin alpha 2, smooth muscle)
- ADAM28 (ADAM metallopeptidase domain 28)
- AGER (advanced glycosylation end-product specific receptor)
- AMACR (alpha-methylacyl-CoA racemase)
- AURKA (aurora kinase A)
- AURKB (aurora kinase B)
- BAG3 (BAG cochaperone 3)
- BCL2L1 (BCL2 like 1)
- CDK4 (cyclin dependent kinase 4)
- CDKN2A (cyclin dependent kinase inhibitor 2A)
- COL2A1 (collagen type II alpha 1 chain)
- CTNNB1 (catenin beta 1)
- ERG (ETS transcription factor ERG)
- GADD45B (growth arrest and DNA damage inducible beta)
- HMGA2 (high mobility group AT-hook 2)
- IDH1 (isocitrate dehydrogenase (NADP(+)) 1)
- IDH2 (isocitrate dehydrogenase (NADP(+)) 2)
- IGF2BP3 (insulin like growth factor 2 mRNA binding protein 3)
- IHH (Indian hedgehog signaling molecule)
- MATN3 (matrilin 3)
- MIR30A (microRNA 30a)
- NCAM1 (neural cell adhesion molecule 1)
- PTH1R (parathyroid hormone 1 receptor)
- PTPN11 (protein tyrosine phosphatase non-receptor type 11)
- RB1 (RB transcriptional corepressor 1)
- RUNX2 (RUNX family transcription factor 2)
- SDHB (succinate dehydrogenase complex iron sulfur subunit B)
- SDHC (succinate dehydrogenase complex subunit C)
- SOST (sclerostin)
- SOX4 (SRY-box transcription factor 4)
- SOX9 (SRY-box transcription factor 9)
- SP7 (Sp7 transcription factor)
- STAT3 (signal transducer and activator of transcription 3)
- TERT (telomerase reverse transcriptase)
- ZBTB7A (zinc finger and BTB domain containing 7A)
